Organism: Bos taurus
Source: Gene Ontology annotations
Aspect: molecular function
Evidence codes: IBA biological aspect of ancestor; IDA direct assay; IEA electronic annotation; ISS sequence or structural similarity

Genes annotated directly (11):
- APOA1 (apolipoprotein A1): enables, IEA; IBA
- APOE (apolipoprotein E): enables, IBA; IEA
- ARL6 (ADP ribosylation factor like GTPase 6): enables, IDA PMID:20603001
- CPTP (ceramide-1-phosphate transfer protein): enables, IEA; ISS
- DYSF (dysferlin): enables, IEA; ISS
- F3 (coagulation factor III, tissue factor): enables, ISS
- MAP1LC3A (microtubule associated protein 1 light chain 3 alpha): enables, ISS; IEA
- MBP (myelin basic protein): enables, IDA PMID:10394626
- MYOF (myoferlin): enables, IBA; IEA
- PACSIN1 (protein kinase C and casein kinase substrate in neurons 1): enables, IEA; ISS; IBA
- SYT16 (synaptotagmin 16): enables, IBA; IEA

Genes annotated directly: enables, IEA (40):
HIP1 LOC529992 UNC13A BAIAP3 SYTL4 SPTBN2 RASA4B RASA2 SPTBN4 SYT14 ARHGAP44 PREX1 SPTB TICAM2 ARHGAP35 BSCL2 SYTL5 APOB EPDR1 APOA5 PSD4 HIP1R SPTBN1 PRKCI PSAP
PICALM NR5A1 UNC13B PSD2 JAG1 SLC9A1 AGAP1 SNAP91 UNC13C APOH SNCA APOA2 PTAFR PSD ANXA9

Genes annotated directly: enables, IBA (19):
APOA4, APOC3, ARFIP1, ARFIP2, CLINT1, ENTHD1, EPN1, GLE1, LOC507201, LOC615045, NUP62, OC90, PICK1, PLA2G1B, PLA2G2D3, PLA2G2E, PLA2G5, PLEKHA1, PLEKHA2

Further genes annotated to more specific terms (198):
A0AAA9THP8, A0AAA9U0R7, ABCA1, ACAP2, ACTN2, ADAP2, ADGRB1, AKT1, ALOX15, AMER1, ANXA1, ANXA10, ANXA11, ANXA2, ANXA3, ANXA4, ANXA5, ANXA6, ANXA7, ANXA8L1, APPL2, ARAP1, ARAP2, ARAP3, ARHGAP32,
ARHGAP9, ARRB1, ARRB2, ATG2A, ATP8B1, AVIL, C2CD5, CAPG, CAVIN2, CERT1, CGAS, CHMP3, CIDEA, CIDEC, CLVS1, CLVS2, COMMD1, CPNE1, CPNE2, CPNE3, CPNE4, CPNE5, CPNE6, CPNE7, CPNE8,
CPNE9, DAPP1, DENND1A, DENND1B, DENND1C, DEPTOR, DNM2, DPEP1, EEA1, EXOC7, FCHO2, FGD2, FRMPD4, FUNDC2, FZD7, GABARAP, GABARAPL1, GABARAPL2, GAP43, GLTP, GLTPD2, GOLPH3, GOLPH3L, GPAA1, GPR119,
GPR12, GRAMD2A, GSDMA, GSDMD, GSDME, GSN, IQGAP1, IQGAP2, JPH2, KCNJ1, KCNJ2, KCNJ3, KCNQ1, KRIT1, LANCL2, LOC100297709, MAP1LC3B, MAPKAP1, MARK1, MFGE8, MICALL1, MME, MTSS2, MYO10, MYO1G,
NLRP3, OGT, OSBP, OSBPL10, OSBPL2, OSBPL5, PCTPC, PFN2, PHLDA1, PHLDA2, PHLDA3, PIGT, PIGU, PIRT, PITPNA, PITPNB, PITPNC1, PITPNM1, PLA2G4A, PLA2G4B, PLA2G4D, PLA2G4F, PLCD1, PLCZ1, PLEK2,
PLEKHA3, PLEKHA4, PLEKHA5, PLEKHA8, PNPLA3, PPT1, RAG2, RAPGEF6, RASGRP1, RCSD1, RNF34, RPE65, RPH3A, RS1, RUBCNL, RUFY4, SAP30L, SCARB2, SCIN, SDCBP, SERPINA5, SFTPD, SMPD3, SNX10, SNX11,
SNX13, SNX14, SNX20, SNX21, SNX24, SNX27, SNX3, SNX4, SPATA18, STING1, STOML2, SVIL, SYT1, SYT10, SYT12, SYT15B, SYT17, SYT3, SYT7, SYT8, TECPR1, THBS1, TIMD4, TLN1, TPCN2,
TPP1, TRIM72, TULP1, TWF2, UCP1, UQCC3, VDAC2, VIL1, VILL, VPS13B, VPS36, WASHC2C, WDFY1, WDFY3, WDR45, WDR45B, WIPI2, ZFYVE1, ZFYVE16, ZFYVE19, ZFYVE26, ZFYVE28, ZFYVE9

GO term: phospholipid binding
Binding to a phospholipid, a class of lipids containing phosphoric acid as a mono- or diester.
Identifier: GO:0005543
Parent terms: is a lipid binding
Child terms with annotated genes: phosphatidylserine binding (35); calcium-dependent phospholipid binding (37); 1-phosphatidylinositol binding (10); phosphatidylethanolamine binding (6); phosphatidylcholine binding (16); GPI anchor binding (4); lysophosphatidic acid binding (6); phosphatidic acid binding (13); phosphatidylglycerol binding (12); phosphatidylinositol phosphate binding (110); ceramide 1-phosphate binding (6)
